Disease: dyskeratosis congenita, X-linked
Species: Homo sapiens
Database: GenCC gene-disease validity submissions
Identifier: MONDO:0010584

Genes (1):
- DKC1 (dyskerin pseudouridine synthase 1): definitive (x-linked, ClinGen) PMID:9590285 PMID:10364516; strong (x-linked, Labcorp Genetics (formerly Invitae)) PMID:11379875 PMID:18627054; definitive (x-linked, G2P) PMID:9590285 PMID:10583221
